Organism: Homo sapiens
Source: Probes & Drugs

Targets (10):
- PRKCG (protein kinase C gamma): biochemical pActivity 7.52
- PRKCZ (protein kinase C zeta): biochemical pActivity 5.46
- PRKCE (protein kinase C epsilon): biochemical pActivity 7.42
- PRKCH (protein kinase C eta): biochemical pActivity 7.7
- PRKCD (protein kinase C delta): biochemical pActivity 7.64
- PRKACG (protein kinase cAMP-activated catalytic subunit gamma): biochemical pActivity 6.1
- PRKACA (protein kinase cAMP-activated catalytic subunit alpha): biochemical pActivity 6.1
- PRKACB (protein kinase cAMP-activated catalytic subunit beta): biochemical pActivity 6.1
- PRKCB (protein kinase C beta): biochemical pActivity 7.52
- PRKCA (protein kinase C alpha): biochemical pActivity 7.17

Compound: ICX5609002
